Disease: Ravine syndrome
Species: Homo sapiens
Database: Orphanet rare diseases and associated genes
Description: Ravine syndrome is an extremely rare genetic neurological disorder, reported in a small number of patients in a specific community on Reunion Island (Ravine region), characterized by infantile anorexia with irrepressible and repeated vomiting, acute brainstem dysfunction, severe failure to thrive, and progressive encephalopathy with MRI showing vanishing of medulla oblongata and cerebellar white matter and severe atrophy of pons, along with supra-tentorial periventricular white-matter hyperintensities and basal ganglia anomalies.
Identifier: ORPHA:99852
Parent terms: is a Leukodystrophy

Associated genes (1):
- SLC7A2-IT1: disease-causing germline mutation(s), PMID:22411793 PMID:23637635
